Phenotype: resistance to chemicals: decreased rate (hydroxyurea)
Species: Saccharomyces cerevisiae S288C
Database: Saccharomyces Genome Database phenotype annotations
Parent terms: is a resistance to chemicals: decreased rate

Genes whose perturbation gives this phenotype (1):
- PIF1 (DNA helicase PIF1): overexpression, classical genetics PMID:19704012
